Organism: Homo sapiens
Source: GTRD 20.06 (part 2 of 7)
Method: at least one ChIP-seq meta-cluster of the factor in the promoter, -1000 to +100 bp from the transcription start site

Bound genes, continued:
AC018730.1, MYOM2, ZFYVE16, PBX4, TMEM117, SLTM, CCHCR1, MIR200C, ZNF554, ENSG00000282978, ENSG00000266441, PRKAR1A, DNAL4, ENSG00000258048, SLC15A4, YIPF5, AL031779.1, PSCA, VWA8, DNAJB13, RBM12, ATG4D, CMBL, DHRS2, DOCK1,
GRAMD1A, ENSG00000235937, SDF4, WNT10B, ENSG00000279609, ADAMTS19, DIO3, TBX18, AL596247.1, LOC105370047, AC004839.2, AC018653.1, LAGE3, MORC3, ENSG00000232553, ST13, IBA57, ITGA9-AS1, RUVBL1, AKT1S1, ACP6, GNG11, LONRF1, TAT-AS1, HNRNPUL2-BSCL2,
PEX13, GAS2L1P2, ENSG00000251234, HIVEP1, RAB2B, DAB1, RNU6-889P, VASN, MRPS23, CABLES1, CAB39L, LTN1, LAMB3, WT1, ENSG00000273299, HDHD5, CDH23, RHOG, LHX3, UBE2K, OR11Q1P, AC016027.1, RNU6-693P, MIR3622B, DYM,
ENSG00000270484, GLA, ENSG00000253319, ZNF219, Z93930.2, AC009088.3, ENSG00000228312, DNAH7, MAPK15, FH, RPSAP18, FAM186A, DNAJA2-DT, NAPSB, NRL, LINC00635, KCNK15, DTWD2, CHD9NB, SFSWAP, AMMECR1, CTDSP1, AEN, NTNG1, AMOT,
TLE6, ENSG00000272057, RETSAT, ATF1, ZNF528-AS1, MAMDC2-AS1, MIF, COASY, TXLNB, LBH, ENSG00000270435, INTS6L-AS1, AMZ2P1, TRAM2-AS1, AC020656.2, GLIPR2, ENSG00000269939, PRR14, SNORA50A, CBLL1-AS1, TRIM39, CYB5R5, LINC01602, FRG1, H3C12,
ACADS, CDKN2C, CDC25C, RN7SKP127, TMEM71, OLMALINC, REL, TSPEAR-AS1, ENSG00000226912, ENSG00000270576, HYLS1, ENSG00000258301, CNST, ENSG00000282682, GLYR1, ZNG1E, PIANP, ZSCAN16, ERVH48-1, PCSK5, APBB1, PDE7B-AS1, DEPDC4, ATP2B1, PPM1G,
FGD4, FAM87B, AL133396.2, A2M-AS1, ENSG00000254294, MUC6, APPL1, PIK3R3, NOPCHAP1, ENSG00000239523, MIR548AW, ANKRD35, ZNF333, SKP1, YPEL5, ENSG00000255045, ZNF436-AS1, ENSG00000248238, CHIC1, AKNAD1, RABGAP1L-DT, BOC, FRG1HP, ANKRD40, PPM1A,
AL355802.3, GALNT10, ENSG00000254286, AC004160.1, ENSG00000253666, PHF21A, RALBP1, DDIT4L, PNPLA3, MIPEPP3, RTN4IP1, FAF1-AS1, SYNJ2BP-COX16, SUCLA2, RNF216, LINC01483, SEC22A, MLEC, ISLR2-AS1, RHOT1, TRA2A, CFAP144, ENSG00000259424, ADGRF4, TM4SF4,
NDUFB6, PROKR1, POLE3, CRELD2, LRRC20, ZNF546, ABLIM3, ENSG00000232789, PARM1, ZNF687, DAGLA, PAQR6, AL390066.1, NWD1, NUDC, DKK4, ZNF814, ARID3A, AL138731.1, AP006621.4, NHLRC2, ENSG00000230571, DDX11L5, SPATA20, ENSG00000248503,
BRF2, ENSG00000266604, ATAD3A, CYB561A3, MTMR10, SIRPA, GP1BA, CDRT15P3, RPSAP72, SH3GLB2, MCUB, VAMP2, RDH10-AS1, PURPL, ENSG00000224318, AC092675.1, LRP11-AS1, ASPM, MCRIP1, ZNF652, ZNF667, PLPPR3, MAP2, AFG1L, DELE1,
ENSG00000227262, TMEM125, AL136309.4, MED20, AC098850.2, EFCAB8, TWF1, TMEM63B, PDCD6IP, ENSG00000213594, TTC36, MKRN3, AC064836.2, CLSTN2, CCDC86, RPGRIP1L, ENSG00000270427, CANT1, AMER3, SNORD43, GALM, JDP2, NEURL3, PCCA, INTS6,
SAMMSON, LINC01159, ZNF662, DPM2, ZNF564, EML2-AS1, PTPN9, TSPYL5, CNN2, ZMPSTE24, RSPH1-DT, GPR137, ENSG00000278077, UBE2I, LONP2, OGT, SERINC3, SPSB1, TMEM243, NOMO1, RN7SL688P, PTENP1-AS, TWIST1, CAPN9, SRRM1,
NUDT14, ITGA5, INCA1, GMDS-DT, RABEPK, WNT11, HADHA, TRBV6-7, ARF4, VPS9D1, FAAP20, CHPF, TPI1, STIM2, ZNF613, NPLOC4, NUP37, SRSF9, ZCCHC4, TRIB3, TRAV17, LYAR, PRPSAP2, RLF, ENSG00000146147,
RIOK2, TRAPPC1, LINC02908, BRMS1, USP53, AC104187.1, MIR3913-1, ENSG00000225762, AADAT, STC1, CD36, PRXL2C, ASPNAT, GLYATL1P2, ENSG00000273066, RERG, ARID2, ENSG00000231296, ARHGAP27P1-BPTFP1-KPNA2P3, ADCK2, ZNF33A, CD9, LINC00881, NDUFA7, LOC101926907,
ERCC6L2, TCTA, SEC61G, TMUB2, ZNF420, AL162497.1, LHFPL2, ZNF23, KCNC3, LINC01586, LAMA3, CELSR2, ENSG00000227615, LYRM9, ENSG00000256271, ITGA4, CLTA, EIF4B, ENSG00000205105, RGS3, COSMOC, LUZP4, RRP8, BNIP3P35, ACACB,
FCHO2, AP000821.1, SMS, MERTK, FAIM, ENSG00000231840, SYN3, ENSG00000258082, RPLP1, NHERF2, TMEFF1, ZC3H12C, CNDP2, MTATP6P1, CD151, TMEM210, ENSG00000275645, TRIM65, CADM4, P4HB, LYPLA1, UNC119, BUB1, ENSG00000227803, ENTPD3-AS1,
ENSG00000248278, DYRK3-AS1, SDHA, ENSG00000176933, RNASE4, MRPL20, NTRK2, SAMD11P1, STRN3, ENSG00000226819, PPP1R12B, TMEM150A, LOC105376034, NDUFA2, YIPF3, NR4A1, SLC2A13, AC124276.1, VILL, ENSG00000258507, MIR4757, LRRC78P, TUBGCP3, FRMD8, MROH6,
ENSG00000225931, TAGLN2, ATAD3B, VXN, LOC105372480, PDRG1, SNORA30B, TAF2, KRT15, SYCP2L, FMN1, AL359551.1, AP003171.1, EMG1-1, MPP7, MPIG6B, PPM1B, ZBTB21, FECH, PTPN18, UBXN11, RGS16, IGFBP6, ENSG00000230682, PGM5,
RNU6ATAC5P, HTR1A, AC004803.1, PIWIL2, CLCN5, MAP2K5, IL31RA, ENSG00000232879, LINC00937, KLHL7, PHF20, ANKRD19P, ENSG00000257389, ENSG00000231566, DUSP7, ENSG00000196096, ENSG00000265015, SCOC, SIPA1L3, CAMSAP2, CHID1, PKLR, MCRS1, TGFBI, PKIB,
C2orf72, LINC01093, FGD2, MTDH, AL117332.1, TRABD-AS1, RSPH9, PARS2, LOC127814295, HOOK3, LOC105370791, SNRPCP9, NEFHP1, WDR6, PTPRH, GLIPR1, LAMA5, ACP7, ENSG00000258658, PHF2, SLC5A6, EFCAB12, TMEM267, GALNT3, MAPK8,
HLTF-AS1, SMC4, TRBJ2-5, SEC24D, RNF212, AP003550.1, MRM1, ENSG00000188002, CD81, HDAC10, AL023693.1, TIGAR, CXCL1, TMEM128, YY1AP1, MRPL55, KMT5C, TTC34, MTX2, AL355001.2, PLD1, MATN2, RUVBL2, AL139142.1, RPL7L1P8,
AC004825.2, UGT8, IBTK, IFT56, SNF8, RTP1, DOCK6, STRBP, TRPV6, ABHD12, SRGAP1, EPHA10, WNT1, ENSG00000262099, PCED1A, ENSG00000261437, ING5, AC144831.1, SKA2, ZDHHC7, CD2AP, ZNF341, COPB2, PRR19, RNU6-1316P,
ZNF41, FAM241B, TLK1, SERINC4, BORA, MIR2113HG, PSMA3-AS1, DDB1, MTTP, CENPN, PCP4, ENSG00000217776, PRELID3B, UBE2B, PEX12, RAB28, TRAPPC9, BBS1, ENSG00000279926, AC087521.3, MARCHF2, ENSG00000232725, ENSG00000223864, LINC02608, MRPL36,
POLB, ENSG00000214534, NDUFS4, MYCBPAP, RPRD2, GRK2, RASL10A, PLAT, THAP11, ENSG00000279107, PTF1A, ENSG00000257489, MIR1538, RNU6-1095P, RNU6-106P, ABRAXAS1, ENSG00000154874, AVL9, HEY2-AS1, CYSTM1, PGBD4, CNIH2, NPPC, MIR3681HG, ENSG00000281501,
HRAS, AL592430.2, SET, AC005332.1, NR2F2, OPRL1, RNU2-42P, AC104791.1, TMEM167B, NF2, USP2, ADIPOR1, EIF3E, JAKMIP1-DT, R3HCC1, MED17, BEX2, PIEZO1, RNU6-810P, RANBP9, DHRS1, MIR1237, TRIM67, ENSG00000272710, MIR4776-2,
ENSG00000254854, ZNF114, RSPH4A, ENSG00000261220, AC093334.1, ACP5, GAS5, ZNF461, NR4A3, HNRNPDL, PRDM7, HCG18, GRSF1, RAP2C, TTC14, AP002358.1, LRRN1, QTRT2, COQ10A, SULT1A1, ENSG00000281620, RAB5B, ENSG00000260018, ENSG00000225914, MPHOSPH10,
LOC100421751, IL6-AS1, MUCL3, AC087477.5, TNFSF12, WSCD2, AL031432.3, TTC32, ENSG00000277427, SLC25A32, FMC1, DHRS4-AS1, ENSG00000105793, ENSG00000267282, ENSG00000236603, PLCG1, RCE1, FAM193B, HELQ, PKD2L2, DSC2, CNIH3, GOLGA5, TLCD1, AC009086.2,
ENSG00000279144, ENSG00000260927, ATP6V1E2, RANBP1, HDAC3, HOXC4, AC021188.1, AC022113.1, ENSG00000259642, AC020913.3, COX14, ACOT8, AL356310.1, TMEM161B, EIF2AK4, PITPNB, ENSG00000198211, RMND1, ENSG00000254314, MPST, MIR1207, YWHAH-AS1, SLC35E2B, PRKCG, BNIP2,
UBE2J1, SINHCAF, LACTB, OTOP2, IRF2BP1, PARP14, NPTX2, GPR176, MIR1283-2, AC024592.1, NEURL1, AC090948.1, FAM234A, NOC2LP1, SLC25A16, ENSG00000279925, LOC124904154, ENSG00000229827, ACAD9, MIPOL1, SCLY, ENSG00000236318, KIF1B, BTBD7, AL589765.6,
MAP4K1, SMAD2, ACSM1, TCAIM, TXNDC12, LOC105369167, LINC01508, LINC03033, AC116025.2, PHF13, TAFA5, AC009403.2, AREG, TRIQK, SLC4A2, MIA, LINC00528, SLC25A14, ESRRG, COX7A2L, RBPMS, NUP93-DT, ZSCAN18, C13orf46, AC015802.1,
HDAC9, ENSG00000228393, CREBL2, GGT1, ENSG00000260874, GRAMD2A, LOC100422519, RPL23AP42, AC131235.3, NALT1, CRLF3, CEMIP2, CDKN2A, DPF1, EZR, CCR2, AC003991.1, TP53TG5, AF129075.2, MSANTD1, TMEM54, ENSG00000256925, VTA1, ENSG00000238132, PDGFA,
EMC1, EIF2B3, APH1A, ENSG00000267532, RBM6, TES, XPOT, AC010485.1, EIF4G3, ENSG00000279283, ANKRD11-AS2, ELOVL2-AS1, ENSG00000275634, PIWIL4, ENSG00000257520, C1orf74, CTTN, AL033384.1, BLOC1S5-TXNDC5, ZNF790-AS1, BZW1, ATP1A1-AS1, PDE4D-AS1, PHLDB2, KRCC1,
RNF146, SNRPD2, AL161785.3, USP35, CHRNA3, ITPR3, MTHFD2, CA2, DHX16, FOXL1, AL135999.3, EVI2B, PXT1, TSSC4, AP000942.2, THAP1, RO60, LINC01128, SEPTIN9, ACE, STK17B, STT3A-AS1, METTL3, UBE2Q2P13, CALHM5,
ENSG00000277782, GTF3C2-AS2, EFCAB6, UGCG, ZNF391, NPHP4, RNA5SP218, DARS1-AS1, CGA, APC, OS9, GPM6B, ORC6, RAB11B, DDX21, TBXAS1, SYCE3, ENSG00000279289, OR6B3, UBE2D1, GSTA5, ADAMTS14, QDPR, SLU7, CMC4,
ENSG00000233028, LCIIAR, RNF185, AP2A1, CCDC59, IARS2, COL6A3, APP, APOBEC4, ELAC2, ATRNL1, GLIPR1L1, LOC100505942, ZNF644, ZNF367, RPL23AP50, MBD2, AC008056.1, OTUD7B, SCN4A, BLTP3B-DT, MARCHF4, AL109811.4, HPS4, MSL1,
SLIT3, HELZ, XKR8, APLF, EYA2, UBR3, ZNF320, ENSG00000280303, IL17RC, ENSG00000225675, COL1A2, GPAT4, NUF2, MKRN1, USF2, CAPZA2, ENSG00000230003, EME2, CCDC18, GPR107, PIN1-DT, CDKN2B, DACT3-AS1, ACSL4, ENTPD4,
DSE, ENSG00000230092, ENSG00000248668, EMSY, SELENOP, MRPS9-AS1, CEP20, TRIM47, ENSG00000260341, C10orf88, MIR4503, SLC25A35, SUCLG1, BAX, BCL3, RAB3C, ENSG00000254791, ENSG00000236378, NIPBL, PANK3, ZNF610, ENSG00000224897, LOC93429, KCNAB2, TRMO,
ENSG00000258900, LITAF, SNX24, ENSG00000222515, BSG, SLC71A2, ENSG00000236008, MOSMO, RPS13, RHPN1-AS1, RNU6-702P, ZNF804A, ENSG00000261423, CABP1, LGALS1, ENSG00000249031, INTS12, WIPI1, DEMA1, PITX1, SPNS1, ALKAL2, KLF2, RELA, RPL7L1P12,
CEP120, BRPF1, MIR5581, TRBV11-3, RBM4B, COQ6, NCBP2AS2, LOC112268270, ZNF773, AHSA2P, ENSG00000275613, FAM111B, FBXO47, ENSG00000226396, ZAP70, LOC124906348, BRIX1, ENSG00000232912, TUSC2, TRAK1, ASH1L, ENSG00000250195, EDIL3-DT, STAG3, LTA4H,
IFT52, ENSG00000200084, PROB1, SLFN11, ACSM3, RPL7P3, ENSG00000234636, ENSG00000264187, LYPLAL1, RN7SKP12, PEF1, AC027688.2, D2HGDH, TMEM141, RNU6-584P, AC034102.6, LPGAT1-AS1, ST3GAL6, HMOX1, PCNX1, AC084082.1, TOLLIP, MAPKAP1, GFOD3P, AP002840.2,
KCTD11, ENSG00000263020, MRPL14, AP000907.2, ERN1, AC005786.2, AP002433.1, AC091965.1, B4GALT1-AS1, ENSG00000249332, TIRAP-AS1, AP000893.2, AC128687.2, CKMT2-AS1, MIR129-2, KLRK1, RN7SL124P, E2F4, GJA3, SDHC, COL18A1, ALDH1A1, USP11, ENSG00000241990, CAMK1D,
VARS1, GINS3, MLXIPL, SNORA77B, PTCH1, DIMT1, TULP3, OLFML2A, AC124784.1, LOC101929408, UBB, MT-TL1, CABYR, ENSG00000237929, FIZ1, AHR, LINC02466, SUCLG2-DT, ZNF526, ENSG00000259753, LINC01011, GINS2, FGFR3, NRDE2, TUBG1,
RND1, VPS52, DGCR6L, PARD6B, HLTF, AC011497.1, SNORD55, ANGPTL1, ARHGEF37, SCN4B, FBXO42, PARP1P1, CSNK2A1, KEL, NDUFB5, VAMP7, GANAB, H2BC15, IGKV2D-40, AJ003147.2, ZNF92, ENSG00000276805, TRMT10C, FDXR, WNT5A,
ITGAL, TEAD4, SMARCC2, CLDND1-AS1, ENSG00000215380, UBTD2, RNU6-461P, ARHGAP28, RPS12P31, ZFHX2, ENSG00000233013, SLC39A10, TNKS2-DT, AL499627.2, RPL37AP3, ATP6AP1-DT, FBXO28, ADAMTS5, LINC02480, ZFC3H1, ENSG00000234494, COMMD2, NT5C3A, ASH2L, E2F8,
TRIB1, FRS3, P4HA1, GEN1, SLC16A9, PLEKHG4, SCTR-AS1, ENSG00000256950, CARMIL1, PIGO-AS1, COA6-AS1, TCFL5, NEXN, RPS24P12, ENSG00000268983, DDX6, GBA1LP, ENSG00000259943, FBXL13, ENSG00000258704, PTPN23-DT, SH3KBP1, CD320, ENSG00000267750, DCBLD1,
FZD7, ZNF490, RNU6-547P, POLR1HASP, RPA2, FHIP2A, SLC45A4, AC008770.3, ENSG00000272693, HMGN4, IGLVVII-41-1, AC243585.2, ENSG00000260519, SNX9, LIG3, IL7R, ENSG00000260657, PLCL2, SPNS3, EIF4ENIF1, MIR3621, DIAPH3, CDYL2, ST6GAL1, BRPF3,
CTHRC1, ENSG00000245552, SMIM14, PIM3, CABP1-DT, ZNF767P, ABCC3, MED4, ZFYVE9, REPS1, AF129408.1, HSPA12A, SHF, GPLD1, SLC16A14, RAB3IL1, CLIP2, ANKRD34C-AS1, LINC00472, NAXD, UBE2H, AC099524.1, AC005523.1, STK40, FBXO17,
ENSG00000280187, GATA3-AS1, ENSG00000235848, FIS1, CHMP6, LYRM1, CCDC138, CBX4, MIR200CHG, CADPS2, ERBB4, AL031848.2, FILIP1, DDIT4-AS1, CRACR2B, RAB32, LINC02882, AGAP3, SLC39A3, TARBP2, PROCR, CACHD1, AC002472.1, PRF1, EIF6,
ZNF8-ERVK3-1, ENSG00000253330, AC010980.1, ARHGAP33, LOC105371143, CTNNBL1, SAP30-DT, KRT8, OBP2A, PRTG, THOP1, ENSG00000258256, EIF3D, FHDC1, PDE3B, AOPEP, TLE4, KCNC1, PFAS, LINC03143, CSRP1, CETN3, ENSG00000226900, JMJD1C-AS1, C5orf24,
WDR11, MTUS1-DT, COL4A2, DCP1A, FOXD1, FNDC3A, CEP85, RMND5B, SPCS3-AS1, ANAPC10, CENPQ, TLX3, ACP1, SLC38A12, LSP1P4, RHBDD2, ENSG00000244573, LINC01431, ENSG00000256825, TEFM, H3P17, SDCBP2, ANKRD20A8P, SH3BP5L, CHMP1A,
RTTN, UBA3, SLC35F2, ENSG00000267188, NSD3, SLC9A1, NME2, AC022296.4, LINC00838, MTRFR, FAM151B-DT, TOB2, ENSG00000234297, ME1, PPP1R13B, CRIM1-DT, ENSG00000238045, HOXA3, ENSG00000225885, CD22, GPC2, PKD2, PLA2G15, DENND3, GGCX,
PRPF38B, AL356859.1, AL138895.1, CLPTM1L, AC087388.1, PROCA1, TOX, TRIM11, LINC02029, NME3, MED25, PBX2, ENSG00000242242, CCNE1, SARM1, NFKBIA, DANT2, NECAB1, MARCKSL1, CPEB4, ENSG00000278020, NIPSNAP3B, MORN1, EVA1C, LINC02232,
ENSG00000249898, RNA5SP146, RASD1, AC239799.1, GALT, ENSG00000254333, AL049597.2, ENSG00000279137, CLTB, ENSG00000180867, LOC100288637, AC027796.1, LINC02265, DACT1, AC009097.2, ENSG00000234695, WWTR1-AS1, RNU6-1191P, PARL, LDLRAD3, PEDS1-UBE2V1, ZNF843, ELOVL3, DRC8, ANKH,
SRP19, GPAM, ENSG00000272259, TBX20, AL359706.1, CUL1, CALM1, ATP1B3, AZGP1P2, EMC1-AS1, HIBADH, PRUNE2, MIR7111, CHCHD6, ENSG00000279565, C1orf220, ENSG00000244676, CAPN15, SNORD5, ENSG00000260443, PSMA5, H2AC13, ENSG00000271332, ZNF761, ZNF516,
TRGV4, KIF23, LINC02257, BCORL1, IKBIP, ENSG00000234678, AC008403.3, BTBD3, HES4, NCKAP1L, LOC105372738, PPP6R1, TIMM23, FGFRL1, HMGXB3, TMEM158, FRAT2, CAPRIN2, ENSG00000163602, RPL31P16, ENSG00000233937, AQP1, DAPL1, PTPN6, RN7SL107P,
AL049775.2, SEPHS2, ENSG00000258790, TMTC4, RHOBTB2, ENSG00000254929, HMGB3P29, NUPR1, ENSG00000259108, CALR, ENSG00000232412, SUGP2, BBOX1, RNU6-654P, ZNF853, PPP1R35, CGNL1, AC016722.3, ENSG00000225078, DUSP16, NBEAL1, MMADHC, ADNP-AS1, TDG, SYN1,
LOC105371773, PON2, RPL34P6, PLOD2, TLE5, IQSEC3-AS3, ENSG00000240122, PCNX3, BCRP2, CXXC4, MALSU1, ANGEL2, FOSL1, NAT2, ZSWIM8-AS1, ENSG00000229862, KRTAP2-4, RGL1, EID1, DNAI3, LOC124900449, HK1, ASPSCR1, MIR6752, ABHD8,
AC005381.1, LOC102723305, THUMPD1, ENSG00000266009, ENSG00000249741, MIR2113, TUSC3, MNMIP1, AC026458.2, AC097532.2, MYO1E, TXNIP, ZDHHC12, RPL7AP12, ZNF200, AC025271.4, BNC2, CHST10, RTF2, TRADD, PRKD3-DT, ZNF517, ESRRA, TP53INP2, MZF1,
RBBP4, NEAT1, MIR3928, VPS53, KBTBD6, RNU6ATAC38P, NDE1, ENSG00000236200, SLC25A25, MAN2B1, NOC2L, PEPD, CATSPER1, AARSD1, ENSG00000244036, MPP3, DCST1, RNA5SP333, NXPE3, LINC02985, ENSG00000182057, YME1L1, UPP1, SNAP47, VNN2,
PIGM, P3H3, BBS9, ZC3HAV1, ZNF593, CARD19, PSME4, GATA2, CCDC74B, MYCBP, DPY19L1, C3orf70, LOC124900560, SNTG2, HNF4A-AS1, KCTD19, RNU6-466P, ENSG00000268938, FTL, PLEKHA1, NUP210P1, ACTN4, AKAP1, PRDM5, FAUP4,
ENSG00000217680, APBA3, ADCY6-DT, ZNF598, ADRA1D, MIA3, LMNB2, MAPK7, LOC107985020, BRICD5, RTL8A, AK4, BYSL, SUCLA2-AS1, LINC00680, MTHFSD, AL390866.1, AC018809.1, GSTCD-AS1, DRC5, ARHGAP27, ENSG00000254678, ENSG00000206828, UNC50, PRKAG1,
PLK4, ENSG00000248101, ARHGAP6, GIT2, AL360012.1, ENSG00000230084, LMTK1, HES5, LINC02526, ACTA2, FOXM1, RNF170, SLC34A2, OBSL1, GUSBP5, ENTR1, TCEA1P4, S100A16, HSP90B1, BRDT, COBLL1, GTF2IP9, PCIF1, PTER, N4BP1,
ENSG00000260669, ARHGAP15, FZD8, SNORD101, MSTO1, PUSL1, CD47, YWHAB, ENSG00000228124, ANAPC11, SETD4, HIVEP3, LINC01549, ENSG00000178882, R3HDM4, MIR1249, DOCK4-AS1, SGTA, C1QTNF1, ENSG00000170919, ENSG00000251535, CUL4B, CALCOCO2, AC126696.1, BAZ1A-AS1,
ZNF570, WHAMMP4, ENSG00000250115, VPS26B, PAICS, LOC124900332, FARS2, SH3RF2, GUCA2A, RBFADN, ENSG00000281311, FAM120AOS, TMTC1, ITPKC, GIRGL, TINAG, PIAS2, ENSG00000232722, AC055811.1, GLUL, MOAP1, SUSD3, LINC02753, LARP4B-DT, ADAMTS2,
SF3B6, KLC3, ZDHHC14, RPS19, IGLC1, LTBP3, ENSG00000108516, LSM2, RAET1E, OTOP3, KIF9, PDE6B, ZNF501, CKLF, MIR4767, OR7C1, ENSG00000256206, FAM135A, UBAP2, DVL3, MARK2P10, CFAP263, SPG11, TYMP, NIBAN3,
QTGAL, AZI2, CENATAC, KIAA1586, UBASH3B, ENSG00000279491, RNU6-387P, C14orf93, CDS1, VPS28, CASD1, LOC124902280, LOC124905069, AC108681.1, ENSG00000258689, SPART, ZSCAN29, SNTG2-AS1, KLK13, RPL31P38, TMSB10, ATP1B1, ENSG00000257830, ERCC3, LRRC2,
LIN37, TMC6, ENSG00000227141, GNG5, HDHD2, KANSL3, UBE2R2, MIR4270, ENSG00000278993, ENSG00000279638, SNTB2, SMARCC1, MIR589, AL353593.1, SAMD13, HDAC4-AS1, CCT3, SUN2, AP002856.3, MIR4425, LARP1, RPS23P2, BAZ2A, ADGRE3, EAF2,
FAM222A-AS1, ZNF449, EPS15, FAM161A, NR1D2, SMIM19, AC083843.2, PARG, RALGPS1, EEF1AKMT2, TGOLN2, ENSG00000206120, POLR3F, CTSF, ENSG00000269590, MSMP, RPRD1A, PGC, WDR76, FCMR, ENSG00000271361, SOX21-AS1, ZNF551, LYVE1, PIGC,
AC139887.1, LOC101927661, CFAP20, KIF26A, CPEB3, AC073133.1, SRCAP, CDC42BPA, SPSB4, CHCT1, ST20, RN7SL350P, EDEM3, LINC00620, ELMO2, TMED2, KDM6A, THAP7-AS1, CPSF1, DEDD, YIPF7, TENT2, IL6ST-DT, AKIRIN2, AC012366.1,
RN7SL41P, PTGDS, ENSG00000271200, MIR4526, RNF207, SEPTIN11, MIR4754, KCNIP1-AS1, CUEDC2, POLR2G, ENSG00000244286, LRRC47, PAH, COA4, MRO, NOX1, SPACA7, MIR5194, C6orf62, RPL37A, PTHLH, TASOR2, ENSG00000204709, AL353732.1, PPP1R3B,
CYC1, SNRPF-DT, SEMA5A, UQCRB-AS1, ENSG00000279098, FUNDC2, BST2, DDX50, TXLNA, EEF1D, RN7SKP213, ZNF316, RNA5SP468, NECAP2, SPIRE1, ENSG00000230104, PLCG1-AS1, ARF3, CYP51A1, TACR1, GNL3LP1, SLCO4A1, GFER, PSMD4, MYL11,
ENSG00000279086, CIPC, DYNC1I1, ENSG00000223478, ENSG00000225975, AC092803.1, RABL6, C1orf56, OSMR, OSBPL9, POGLUT1, HBZ, AC000403.1, GDI2, SLC12A9, SACK1E, AC099508.1, RNA5SP84, SYMPK, IRF7, ARF6, MRPS16, PRR4, TJAP1, KCTD6,
GIPC2, AP003438.1, AC103724.3, TACC1, RAD54B, AL138831.2, RNU6-601P, TMEM63A, CCDC134, ENSG00000228238, MBD3, OTULINL, CCNL1, TMEM69, FOXE3, ZC3H12D, SEC14L6, ENSG00000250048, EIF2S2, FLJ16779, HSPB2-C11orf52, ENSG00000276576, SERPINB6, ENSG00000244167, ENSG00000254699,
MAFB, ZBTB11-AS1, RN7SL359P, AC079174.1, ZNF493, TIGIT, SLC24A4, MIR4421, GDAP1, NSMCE1, AC135371.1, ENSG00000255054, PKP4, ENSG00000267676, SELPLG, USP21, KRTAP3-1, NOAZFP, SAMD10, PAXBP1-AS1, RNF113A, IQCB1, ENSG00000262708, VPS18, ZNF700,
RBM7, UQCRBP3, LURAP1L-AS1, LGR4, PLPP3, ENSG00000228437, EFHD2, USP30, ENSG00000224933, S100A8, AP006621.1, ENSG00000197099, ENSG00000228750, CEP95, ENSG00000271138, RN7SKP11, ATP7B, CBX2, IVNS1ABP, ENSG00000264186, TAF6, ENSG00000235449, SHLD3, PGM5P2, PRP4K,
VTI1A, SNORD23, USP3, PDE4DIP, ACKR2, PCBP2, PBX1, NUTF2, ENSG00000215177, PGF, MTMR14, GCA, SLC38A2-AS1, ZNF217, TWIST2, LINC01285, RUSC2, CHRM3, LCMT1, MIR6818, ENSG00000226744, USP31, ZNF277, AL606760.2, SRGAP3-AS3,
PRIM2, KIFAP3, STRA6, TIGD2, MSRB1, POM121L2, KCNH6, ADGRG4, RN7SL368P, MILIP, PHPT1, LINC01907, VASP, ENSG00000272741, DIPK1A, ZNF236-DT, SNAPC4, SLC19A1, LINC01252, AC040934.1, GLIS2-AS1, ZNF48, LMTK2, SLC25A17, BX284668.6,
SWAP70, RPL23AP20, GTF3C4, ENSG00000259474, ENSG00000256500, AMPH, ENSG00000256594, ENSG00000267180, PALM3, UBAC2, LYNX1, ENSG00000237676, SLC35F3, AC104506.1, PLK2, KLHDC9, TMEM108, NEMP2-DT, TOR2A, MIR5696, TNS1, FBXL4, NFIA-AS1, ZBTB35, LINC02361,
ABI1, TEKT3, MARCHF11, ATXN1L, ENSG00000258503, AL160286.3, ENSG00000276991, TMEM167B-DT, TSPAN4, METAP1D, MTERF2, ASB13, PTPRD, USP9X, ENSG00000260493, TCP1P2, ADAM17, UTP18, ELF4, NEUROD1, LSM7, TFAM, ARHGAP18, ENSG00000206145, LOC729654,
LNCOC1, COPS5, LINC02851, KCNQ1, ARSG, SPHK1, CHURC1-FNTB, ENSG00000250455, GNAI1, RNU5E-10P, PGM1, CAPN2, AC092296.4, H2BC11, GBP1, ENSG00000279024, ENSG00000235363, MSANTD3-TMEFF1, AP000355.1, KLHDC7B-DT, HSPA6, TFIP11-DT, MANSC1, NEUROG1, ENSG00000280161,
SPART-AS1, TMCO1, MIR4322, ZNF252P, LDC1P, RRN3P1, RTL10, VANGL2, RAB39A, HSD17B8, RHPN1, AXDND1, ZNF10, DCTN6-DT, AC090791.1, FLAD1, SLC11A2, PAQR4, THOC2, TRIM3, SIGLEC15, TRUB1, BRIP1, AC073530.1, USP42,
AC005262.2, MTHFD1, SKA3, NPHP3-AS1, SNORD12C, MSR1, RXRB, FCRLB, MMP17, AL391069.3, ARHGAP8, FBXO7, BIRC6, ENSG00000258967, ENSG00000188365, LOC124903670, TTN, FAM227B, F12, SNX11, ENSG00000255517, MATN3, ENSG00000263934, SLC25A48, GART,
MIR1302-3, AC133528.1, ZFAND3-DT, AC023389.1, SEC24B-AS1, SEMA6A-AS1, RAF1, SLC39A6, ABHD14A, ZNF821, ZNF319, IRF6, FAM218A, MBTD1, ANKRD1, ENSG00000253869, RNF157, ENSG00000253882, UQCC5, PRMT2IP, ENSG00000241907, WIPF1, BHLHE22-AS1, CRCP, MRGPRG-AS1,
ENSG00000254860, LOC105373223, ANKRD17-DT, ANKRD20A11P, SARS1, SLC39A4, TNK1, CCDC57, ERBIN, SEPTIN2, DNAAF6, ENSG00000243583, OCRL, RN7SL668P, GANC, FAM20C, ENSG00000119812, ANO7, EIF3J-DT, PRR15, ZNF503-AS2, PLP2, ERMAP, SEZ6, FN1,
CIAO1, CDR2-DT, CITED4, STX5-DT, YIPF6, AC008738.5, ZNF212, ENSG00000250191, TGFA, ENSG00000260910, LRR1, RAB31, SRD5A3, ENSG00000211829, H3P3, AC005920.1, PNPO, TRIM43B, SGSM1, ENSG00000231207, LOC100130137, ENSG00000264668, RAP1A, TBC1D9, ENSG00000237298,
DGLUCY, ENSG00000239969, UMPS, SLCO3A1, LIAS, EHMT2, ENSG00000233547, ENSG00000227492, STK36, SEC62, TYRP1, NRXN3, PCED1B-AS1, TFDP2, ZNF236, EP400, MRAS, NEIL2, UBQLN4, ZNF540, RXRA, RDM1P5, ENSG00000253771, IRF1, ENSG00000258311,
XPO5, TTC21A, GPBP1L1, LOC105370103, ZDHHC21, TADA2A, ZSCAN20, ENSG00000216624, CREB3L4, CHML, ZMYM1, ZNF653, EDF1, MIR6719, RFC3, AHCY, RNF223, NANOS3, MTMR2, ENSG00000166272, TDRD10, TBC1D15, FBXO21, DGKD, OBSCN,
ENSG00000279329, ENSG00000260803, LINC00869, AC025576.2, NEUROG3, L3HYPDH, COLGALT1, EFCAB14, ZC3H15, IQSEC3P2, TEX9, AL121759.2, RNPEPL1, TIAM2, GLT6D1, ENSG00000184220, PPP1CC, ENSG00000270919, CHRNE, PIN4, MOSPD2, UQCRBP2, PRKDC, ENSG00000277599, ENSG00000255286,
GPR155, SPEN-AS1, ENGASE, PHC1, AC018761.2, MIR640, METTL9, VGF, PTK2B, ELF1, GRIN2A, ENSG00000272562, LOC124906712, ARMC10, AC016738.1, ZDHHC6, INPP1, AC010761.2, SOBP, PPP1R3E, KIF18A, ST6GALNAC3, MIR31HG, PSMD12, KCNQ2,
ZNF783, PDHB, ANKRD44, MPHOSPH9, PALM, ZNF692, PACRG, ENSG00000264031, ZNF706, PSMB1, KCNAB1-AS2, MAP3K8, GSK3B, AL157392.5, DNM1, PIN1, SAE1, ENSG00000227177, AC022523.1, RWDD3, IGLV1-40, MKX, MDFIC, COQ9, LOC124907890,
ENSG00000226886, UTP3, CNRIP1, SORCS3, EIF2AK1, FAM86JP, NME1-NME2, GNAS, MBD3L1, GASK1A, GMIP, CFAP45, ENSG00000267059, AL512656.1, IFRD1, ZMYND11, VRK2, TRIM31, ZFPM1, TEX10, C1S, ENSG00000263884, UBR4, LOC347097, REXO5,
NFX1, AC092068.1, LPCAT2, GAA, SATB1, TCEANC, PIK3CA-DT, MSL3, ENC1, MTATP6P26, MYO1B, ENSG00000228432, ENSG00000281641, MFAP2, BRD9, RASA3, RNU7-13P, ARIH2, INTS13, RAPGEF3, CAV2-DT, AL365356.1, LOC375196, RASSF3, CBARP,
SNX4, RUSF1, SNORD1C, MTMR4, OPA1, MIR6090, SNORD61, ZNF691, TLL2, BCL2, CEBPA, IKZF4, EIF1AX-AS1, ASAH1, RNF40, ASF1A, SLC10A4, C6orf52, EMP1, CPSF7, CRISPLD2, FAM171A2, LAMB4, PRKCA, CCDC148,
CDC42EP2, PYCR2, GTF2IP12, BOLA3, PLB1, ETNK2, POFUT4, MRFAP1L2, CELSR1, ENSG00000259621, SLC4A4, ENO2, LSAMP, LINC01134, FBXO5, AC010530.1, E4F1, ZGPAT, UQCRB, RN7SKP219, KCNF1, SNORA15, KMT2A, ENSG00000251508, JMJD7-PLA2G4B,
DENND6A, ENSG00000261071, METTL22, NAA10, AGPAT1, TUBG1P, CCN2, ZBED3, ATG16L1, ENSG00000240970, ENSG00000228122, APOC3, ENSG00000276210, RFX3, ENSG00000267986, PIPOX, ENSG00000259319, UFD1, GRIN2C, RPL7P22, SPAG9, RBBP8, MIR3190, OSBPL6, AC124944.1,
ZNF45, PAK1IP1, CNEP1R1, RNF150, AC011445.2, CACNA1E, PSMD6, ASAP3, SCFD1, WDSUB1, GPR162, PHB2, TMEM185B, RNU1-1, RN7SL521P, AC099684.3, LDHA, ZBBX, FLNB-AS1, AC093843.1, AC120498.9, SAP130, MRPS7, CYB5A, AC068205.1,
MREG, COG4, ENSG00000266304, ABCB6, PABPC4L, KANK1, AL354694.1, LYSMD4, HMGB1, ENSG00000225760, MTCO1P51, ZNFX1, MISP, ZCCHC17, COA5, AL591222.1, TCEAL9, INCENP, CHEK2, GRB10, ANP32E, ENSG00000214347, SPTBN4, ENSG00000256826, MT-TQ,
COQ4, ENSG00000280530, DDAH1, TTK, CCT6A, SLC12A5-AS1, IQSEC3, COQ2, KCNK13, FUOM, SERPINB9, AC025766.1, CSGALNACT2-DT, ENSG00000259843, HS3ST1, SPMIP4, ENSG00000219891, ITCH, DGKQ, DSP, FLNC, MYH9, FBXO44, RNASE11-AS1, CUEDC1,
EPHB2, WNT7A, PALS1, WARS2, SIRT5, RNU6-1209P, CDK7, RER1, KRT78, LOC101927702, CHST15, MRPL57, ACOX1, ENSG00000267140, HDAC7, RPL21P68, ENSG00000264179, TMCC3, CDCA5, UNKL-AS1, TPRG1, PICART1, NOCT, PRIMPOL, KREMEN1,
MAFF, SLC46A1, ENSG00000258474, CELSR3, ENSG00000279093, KNSTRN, MRPL35P2, UBR7, OAZ1, MYH10, RPUSD2, MIR4434, ENSG00000216775, SIPA1L1, CELF6, TBPL1, ELAC1, RPS19P2, ENSG00000237530, ZBED4, PLCD4, SPA17, WEE1, MCAM, FAM124A,
DRG2, FZD9, EID2, MSC-AS1, ARSJ, HEXIM1, UBIAD1, LSR, DPH6-DT, C1orf167, MEF2D, CLIC4, BMF, SAXO1, ITGA10, PIK3C2G, MAOB, AC093248.1, CHRNA9, H2BC8, ENSG00000279716, PSG8, TRIM33, BMPR2, EIF4A2,
MAP1LC3B, ENSG00000233723, ENSG00000188086, MMP13, ENSG00000217746, TMEM203, ENSG00000259354, MT-CO1, PTPN23, MSL2, C19orf33, EXO5, ENSG00000272162, MIR5093, FAM131C, TENT5B, ATXN2L, RPL19P5, AQP4, BAD, MRPL3, ENSG00000231071, ENSG00000254124, SLC25A12, TBC1D17,
SNAI1, ENSG00000248537, GNPTG, ZNF174, CCDC149, TRIT1, MIR4664, TMEM165, ENTREP3, IPO13, CDC25B, INAFM1, MGAT5, AL136301.1, SLC5A3, ENSG00000247872, AP1G1, NTN1, EPHB4, ENSG00000250055, AF111167.1, MIR4733HG, ITFG1, TUT1, TM2D3,
KLHL30, MIS18BP1, CACNA1H, AFG3L1P, BICRAL, MED14, ENSG00000230450, SNRNP35, ETFB, CTNND2, RHOV, Z83851.1, TRCR1, SLC36A4, ZFP41, GLI1, ORAI3, LINC01962, JPH1, ENSG00000279464, NDUFS7, TEF, SNAPC3, ENSG00000273784, CIRBP,
SLC2A14, TULP4, ENSG00000244230, PIGQ, ENSG00000272931, TSEN15, AC092325.1, SPPL3, PRSS42P, ADAMTS7P4, TPRKB, FOXP2, PCOTH, PELO, ITGB5, AC092265.1, WDR3, APLP2, RAB8A, USO1, HACD2, RBM28, CENPS, TENT5A, C10orf62,
LIN52, STK17A, LOC124904721, AC025280.1, MAPRE3, AGBL4-AS1, DNMT1, PNPT1, HEMK1, APOBEC3F, GPR37, MRPS18B, ENSG00000237540, DDX1, LRRC23, PRDM10, AL596325.2, LOC124903398, CAND2, RASGRP2, LINC00964, ENSG00000196605, XRCC3, POGZ, PRKCE,
CNTNAP2, UBXN1, ENSG00000277469, PITHD1, ULBP2, GXYLT2, MED13L, SSTR5-AS1, WHRN, SRSF2, ENSG00000276089, MIGA1, GIGYF2, ENSG00000234272, GAS6-DT, LUZP2, SUPT3H, SMIM14-DT, ZFTRAF1, RPS2P46, RNF180, LINC03015, ENSG00000253991, AP4E1, ORAI2,
RIOK3, ENSG00000226465, ZNF442, CCDC192, H2AC12, CRYL1, ZNRF3, CATSPERE, RNU2-63P, TRPM7, ENSG00000257303, AL021408.1, DEXI, CYP2J2, MIR548AJ1, PCDHAC1, RPS26, ETHE1, VWDE, SDCBP, RPS3A, ENSG00000180389, NKX3-1, ENSG00000242073, AP001628.1,
HES2, ARL2BP, PTCD1, PPP2R5D, LINC01956, NOL7, PTRH2, AC009955.2, RAD23B, ANKRA2, PRDM15, DPYS, FOXI1, CCDC180, SMIM20, DMXL2, PLEKHM1P1, AP005264.4, RBBP9, LAMTOR5, NCBP2, AFF4, PLCH2, DNASE1L1, AC116667.1,
RN7SL502P, CALM2, NTRK3, GPR143, ENSG00000224321, PDE6D, LNC-LBCS, AC005019.2, FAM162A, PRMT9, MT-RNR2, UBE4B, CIAO2A, AP003064.2, FAM167A, ENSG00000226419, NMUR1, BBS4, SPATA6, FGF18, AC084211.1, CSAG1, VPS4A, SHKBP1, CALHM6,
SPTB, COPZ2, CDCA4, SNHG29, YOD1, STYK1, OTUD3, YWHAH, OTOA, GFUS, CCDC88C, FALEC, FCRL3-AS1, CYP2E1, CREBZF, MBOAT2, DECR1, GALNT2, S100B, KATNAL1, PYGL, AC015849.2, JADE1, ENSG00000237004, AC116036.2,
ENSG00000255145, RNA5SP274, PILRB, ENSG00000234076, CFAP43, VPS29, TGFB2, SFTA3, PARP3, CYP1B1, MAD2L1, AFF1, OXA1L, XKRX, TASP1, ANKLE1, AC022706.1, CCNA1, ERLN, GCLM, REEP5, SEC24B, INHBB, LOC100129215, TRPM2,
GADD45B, ENSG00000265028, RAD54L, VIPR1, ADAMTS16-DT, ENSG00000270598, CCNL2, GTF2F1, TMEM47, NCAPH, CXCL11, CBLL1, ASB16-AS1, MCTP1, ZNF844, TDRD3, NUCB1, SMARCD3, METTL1, RNY1P1, RPL7AP35, SYP, BARHL2, ENSG00000242687, GATAD2A,
LOC100289230, ENSG00000251151, PANK1-AS1, CD27-AS1, LIMA1, RETREG1, HMGB3P28, ENSG00000250448, AL136985.1, FAM110B, LRRC32, ZC3HC1, CLDN14-AS1, AL353622.2, LOC124900196, KATNAL2, POP7, COA7, UBE2D2, HM13, AC003986.3, MUS81, ZSCAN10, ATF4, ENSG00000259132,
RANBP2, MAPRE3-AS1, PGRMC1, MAML2, AL354733.2, FSBP, LINC02914, ARMC9, TBC1D10B, CLUH, OR4C4P, IRAK1BP1, RNASEK-C17orf49, CHCHD2, GRIA2, AC009093.2, C20orf96, THSD7A, IGF2BP2-AS1, AC093734.1, LCT-AS1, LY6E, ENSG00000269755, SLC9A5, TMEM35B

Factor: GATAD2B (GATA zinc finger domain containing 2B)
